Organism: Rattus norvegicus
Source: Rat Genome Database disease ontology annotations
Evidence codes: ISO sequence orthology

Genes annotated directly (1):
- Dnm1l (dynamin 1-like): ISO from CTD; ISO from OMIM; ISO from ClinVar PMID:20696759

Disease: optic atrophy 5
An optic atrophy characterized by degeneration of retinal ganglion cells resulting in slowly progressive visual loss with variable onset from the first to third decades that has material basis in heterozygous of mutation in DNM1L on chromosome 12p11.21.
Identifier: DOID:0111438
Synonyms: OPA5
Parent terms: is a autosomal dominant disease; is a Hereditary Optic Atrophies
